# ZNF707

Organism: Homo sapiens
Source: miEAA, NPInter mature

microRNAs (7):
hsa-miR-708-3p hsa-miR-184 hsa-miR-3139 hsa-miR-1224-3p hsa-miR-28-3p hsa-miR-296-3p hsa-miR-615-3p
